scramblase
Homo sapiens, Harmonizome dataset GeneRIF Biological Term Annotations

The translocation, or flipping, of glycolipid molecules from one monolayer of a membrane bilayer to the opposite monolayer. (Gene Ontology, GO_0034203)

Set type: biological term
Association: gene-biological term associations from literature-supported statements describing functions of genes
Measurement: association by literature curation

Genes (10):
PLA2G2A, MAPK8, PLSCR1, PLSCR3, IFN1@, STAT1, PRKCD, SKIL, PDCD6, PLSCR4
